Organism: Homo sapiens
Source: miEAA, NPInter mature

microRNAs (5):
hsa-miR-155-3p, hsa-miR-374a-3p, hsa-miR-374b-3p, hsa-miR-501-3p, hsa-miR-502-5p

microRNA set: NONHSAG027440
